Organism: Rattus norvegicus
Source: miEAA, GO Annotations indirect mature

microRNAs (4):
rno-miR-1-3p rno-miR-133a-3p rno-miR-206-3p rno-miR-320-3p

microRNA set: hormone activity (GO:0005179)
